microRNA set: WDR54
Species: Homo sapiens
Database: miEAA, NPInter mature

microRNAs (1):
- hsa-miR-23b-3p
